# ATP2B4

Organism: Homo sapiens
Source: miEAA, NPInter mature

microRNAs (34):
hsa-miR-206 hsa-miR-3130-3p hsa-miR-7-1-3p hsa-miR-3138 hsa-miR-152-3p hsa-miR-4269 hsa-miR-1208 hsa-miR-3134 hsa-miR-548p hsa-miR-92a-1-5p hsa-miR-134-5p hsa-miR-4298 hsa-miR-148a-3p hsa-miR-7-2-3p hsa-miR-29b-2-5p hsa-miR-144-3p hsa-miR-148b-3p hsa-miR-211-5p hsa-miR-491-3p hsa-miR-877-3p hsa-miR-513a-3p hsa-miR-1246 hsa-miR-551b-3p hsa-miR-507 hsa-miR-196a-3p
hsa-miR-183-3p hsa-miR-3065-3p hsa-miR-545-3p hsa-miR-188-3p hsa-miR-885-3p hsa-miR-135b-3p hsa-miR-204-5p hsa-miR-1202 hsa-miR-654-3p
